Relations of Homo sapiens M6PR in curated interaction databases, through Pathway Commons

M6PR interacts with ACOX1 (BioGRID) [PMID 22939629]; ACP2 (BioGRID) [PMID 22939629]; AGRN (BioGRID) [PMID 29872149]; AP1B1 (HPRD) [PMID 11106728]; AP1G1 (HPRD) [PMID 11106728]; AP1M1 (HPRD) [PMID 11106728]; ARL3 (BioGRID) [PMID 35271311]; ATP4A (BioGRID) [PMID 17255364]; CANX (BioGRID) [PMID 35271311]; CCNF (BioGRID) [PMID 36114006]; CFTR (IntAct) [PMID 36012204]; CLEC4D (BioGRID) [PMID 34709727]; CLEC4E (BioGRID) [PMID 34709727]; CNPY3 (BioGRID) [PMID 36966971]; COMT (IntAct) [PMID 32814053]; CTBP1 (IntAct) [PMID 31041561]; CYB5B (BioGRID) [PMID 31536960]; DNAJB12 (BioGRID) [PMID 33957083]; DUSP12 (IntAct/BioGRID) [PMID 32296183]; DUSP9 (BioGRID) [PMID 27432908]; EGFR (BioGRID) [PMID 35384245]; ENO1 (BioGRID) [PMID 22658674]; FBXO6 (BioGRID) [PMID 22268729]; FGFR1 (IntAct/BioGRID) [PMID 35384245]; FGFR2 (IntAct/BioGRID) [PMID 35384245].
M6PR interacts with GGA1 (IntAct/BioGRID/HPRD) [PMID 11387475, 15044437]; GGA2 (BioGRID/HPRD) [PMID 11387475]; GGA3 (BIND/IntAct/BioGRID) [PMID 11387475, 11859375, 37100772]; GIMAP5 (IntAct/BioGRID) [PMID 32296183]; HPDL (BioGRID) [PMID 22939629]; HSPA12A (IntAct/BioGRID) [PMID 30679749]; HSPA1A (BioGRID) [PMID 32687490]; HSPA1B (BioGRID) [PMID 32687490]; HSPA7 (BioGRID) [PMID 32687490]; HSPA8 (BioGRID) [PMID 32687490]; IGF2R (IntAct) [PMID 37100772]; JUN (BioGRID) [PMID 15044437]; KIF13A (HPRD) [PMID 11106728]; KTN1 (IntAct/BioGRID) [PMID 32296183]; LRP2 (IntAct) [PMID 21971085]; MAX (BIND) [PMID 12808131]; MOV10 (BioGRID) [PMID 22658674]; MYC (BIND) [PMID 12808131]; N4BP2L2 (HPRD) [PMID 11387475]; NCAPD3 (IntAct) [PMID 29028794]; NDUFB4 (BioGRID) [PMID 22939629]; NDUFS4 (BioGRID) [PMID 22939629]; NINJ2 (IntAct/BioGRID) [PMID 32296183]; NTRK3 (IntAct/BioGRID) [PMID 35384245]; NXF1 (BioGRID) [PMID 22658674].
M6PR interacts with OLR1 (IntAct) [PMID 24846140]; PATE1 (BioGRID) [PMID 33961781]; PLIN3 (BIND/BioGRID/HPRD) [PMID 9590177, 10829017]; POMK (IntAct/BioGRID) [PMID 32707033]; PON2 (BioGRID) [PMID 26186194]; PRKN (BioGRID) [PMID 35256949]; RANBP2 (BioGRID) [PMID 22939629]; REN (HPRD) [PMID 2960682]; RIGI (BioGRID) [PMID 32513696]; RNF4 (BioGRID) [PMID 29180619]; RPL37A (BioGRID) [PMID 22939629]; RPL6 (BioGRID) [PMID 22939629]; RPS28 (BioGRID) [PMID 22939629]; SMCO4 (IntAct/BioGRID) [PMID 32296183]; SNRPGP15 (BioGRID) [PMID 22939629]; STX7 (BioGRID) [PMID 35271311]; SYNJ2BP (BioGRID) [PMID 31536960]; TAF1 (BIND) [PMID 12808131]; TAFA1 (IntAct/BioGRID) [PMID 28514442]; TAFA2 (BioGRID) [PMID 33961781]; TAFA4 (IntAct/BioGRID) [PMID 28514442, 33961781]; TCP1 (IntAct) [PMID 24846140]; TGOLN2 (BioGRID) [PMID 35696571]; TOMM22 (BioGRID) [PMID 31536960]; TRIM67 (BioGRID) [PMID 36215168].
M6PR interacts with TYRO3 (IntAct/BioGRID) [PMID 35384245].